Organism: Mus musculus
Source: SMPDB, Enrichment Map gene sets
Note: members projected from human orthologs

Genes (33):
- Egr1 (early growth response 1)
- Gnrh1 (gonadotropin releasing hormone 1)
- Mapk8 (mitogen-activated protein kinase 8)
- Raf1 (Raf1 proto-oncogene, serine/threonine kinase)
- Camk2a (calcium/calmodulin-dependent protein kinase II alpha)
- Plcb1 (phospholipase C, beta 1)
- Prkcb (protein kinase C, beta)
- Gnrhr (gonadotropin releasing hormone receptor)
- Src (src proto-oncogene, non-receptor tyrosine kinase)
- Atf4 (activating transcription factor 4)
- Map2k1 (mitogen-activated protein kinase kinase 1)
- Mmp2 (matrix metallopeptidase 2)
- Mapk1 (mitogen-activated protein kinase 1)
- Adcy5 (adenylate cyclase 5)
- Pld1 (phospholipase D1)
- Elk1 (ETS transcription factor ELK1)
- Lrrc7 (leucine rich repeat containing 7)
- Mmp14 (matrix metallopeptidase 14 (membrane-inserted))
- Hras (Hras proto-oncogene, GTPase)
- Fshb (follicle stimulating hormone beta)
- Map3k1 (mitogen-activated protein kinase kinase kinase 1)
- Gna11 (guanine nucleotide binding protein, alpha 11)
- Itpr1 (inositol 1,4,5-trisphosphate receptor 1)
- Cga (glycoprotein hormones, alpha subunit)
- Lhb (luteinizing hormone beta)
- Map2k7 (mitogen-activated protein kinase kinase 7)
- Grb2 (growth factor receptor bound protein 2)
- Jun (Jun proto-oncogene, AP-1 transcription factor subunit)
- Erbb4 (erb-b2 receptor tyrosine kinase 4)
- Prkca (protein kinase C, alpha)
- Cdc42 (cell division cycle 42)
- Hbegf (heparin-binding EGF-like growth factor)
- Actn4 (actinin alpha 4)

Pathway: GnRH Signaling Pathway
Identifier: SMP0120949
